hsa-miR-219-1-3p
Homo sapiens, Enrichr library TargetScan microRNA 2017

Set type: predicted targets of a microRNA
Resource: http://www.targetscan.org/

Genes (1920):
A1CF, AADACL3, AAK1, ABCB9, ABCC4, ABCC6, ABITRAM, ABLIM1, ABLIM3, ABR, ABTB2, ACAA1, ACACA, ACADSB, ACAT2, ACOX1, ACOX3, ACSBG1, ACSBG2, ACSL1, ACTN2, ACTR1A, ACTR2, ACVR1C, ADAM11,
ADAMTS18, ADAMTS3, ADAMTS5, ADAMTS6, ADAMTSL1, ADAR, ADARB2, ADCY1, ADCY2, ADD2, ADGRE2, ADGRE3, ADGRG2, ADGRL1, ADH6, ADIG, ADM5, ADORA1, ADPRH, ADPRHL1, ADRA1A, AEBP1, AEN, AFAP1L2, AFF1,
AFF2, AGFG1, AGO1, AGTR2, AICDA, AIF1L, AJAP1, AK5, AKAP19, AKAP6, AKR7L, AKT1S1, AKT3, ALDH1B1, ALDH3B2, ALDH7A1, ALDOB, ALG2, ALKBH3, ALKBH4, ALOX15B, ALPK1, AMD1, AMER1, AMMECR1L,
AMN1, AMOTL1, AMPH, AMZ1, ANAPC16, ANAPC2, ANGPT2, ANGPTL1, ANKFY1, ANKIB1, ANKRD20A1, ANKRD20A2P, ANKRD20A3P, ANKRD20A4P, ANKRD23, ANKRD30A, ANKRD34C, ANKRD42, ANKRD55, ANKS1A, ANKZF1, ANO3, ANTXR1, ANTXR2, ANXA4,
ANXA8, ANXA8L1, AOX1, AP3B1, APH1B, APLP2, APOBEC3F, APOBEC3H, APOL6, AREL1, ARF1, ARF3, ARFGEF1, ARFGEF2, ARFIP2, ARGLU1, ARHGAP25, ARHGAP31, ARHGAP42, ARHGAP5, ARHGEF18, ARHGEF3, ARHGEF37, ARHGEF38, ARHGEF7,
ARHGEF9, ARID1B, ARK2C, ARK2N, ARL17A, ARL6IP1, ARMH3, ARMH4, ARRB1, ARSB, ARSJ, AS3MT, ASAP3, ASCC2, ASNS, ASPH, ASPN, ASPRV1, ASTN1, ATCAY, ATE1, ATF3, ATF7, ATG13, ATG2B,
ATG4A, ATP11A, ATP12A, ATP13A3, ATP1A2, ATP2A2, ATP2B1, ATP2B2, ATP2C1, ATP5IF1, ATP5MK, ATP6V0A2, ATP6V1B2, ATP7B, ATRNL1, ATRX, ATXN1, ATXN1L, ATXN7L1, AUP1, B3GALNT2, B3GNT3, BACH2, BAG1, BAIAP2,
BAK1, BAMBI, BBS1, BBS12, BCAM, BCAP29, BCAT1, BCKDHB, BCL2L11, BCL2L15, BCO2, BDH1, BEND7, BET1, BICDL1, BIRC3, BIRC5, BKGD, BLOC1S3, BLTP3A, BMP3, BMP7, BMP8A, BMP8B, BNIP5,
BOK, BRI3, BSDC1, BTBD7, BTG2, BTG3, C10orf105, C10orf71, C11orf87, C11orf98, C15orf61, C16orf54, C1GALT1, C1orf116, C1orf198, C1orf226, C1QTNF2, C20orf141, C22orf39, C3orf70, C6orf120, C7, C9orf57, CA13, CA5B,
CABP4, CABP5, CACNA1C, CACNG6, CACTIN, CADM1, CADPS2, CALCRL, CALM1, CALM3, CALN1, CALU, CAMK1G, CAMSAP2, CAND2, CAPN3, CARD8, CARHSP1, CASK, CASP10, CASP12, CASP9, CBL, CBLL1, CBX5,
CBX7, CBX8, CC2D1B, CCBE1, CCDC125, CCDC170, CCDC50, CCDC8, CCDC88A, CCDC89, CCDC9B, CCL18, CCND1, CCNF, CCNJ, CCSER2, CD1A, CD209, CD300E, CD300LB, CD302, CD47, CD82, CD83, CD84,
CD96, CDC20B, CDC50A, CDCA8, CDH1, CDK12, CDON, CDS2, CDX1, CEACAM6, CEACAM7, CEACAM8, CEBPG, CELF1, CELF4, CELSR3, CEMIP2, CEMP1, CENPH, CENPL, CENPN, CEP250, CEP350, CEP44, CFAP418,
CFAP91, CFTR, CGN, CGRRF1, CHD1, CHD2, CHI3L1, CHL1, CHML, CHMP4A, CHP2, CHRM1, CHRNA3, CHST3, CILK1, CIMAP2, CIMIP6, CISD1, CIT, CKAP2, CLCN3, CLCN6, CLDN16, CLEC3A, CLEC4E,
CLEC5A, CLIC4, CLIC5, CLINT1, CLMN, CLPB, CLSPN, CLSTN2, CLTC, CLYBL, CMBL, CMIP, CMKLR1, CNDP2, CNGA2, CNR2, CNTD1, CNTN2, CNTN3, COG5, COL11A1, COL12A1, COL4A2, COL8A2, COPE,
COPG1, COQ7, CORIN, COX15, CPPED1, CPSF7, CRAMP1, CRB2, CREB5, CREBBP, CREBZF, CREG2, CREM, CRISP1, CRISPLD2, CRKL, CRLS1, CRNKL1, CRYAA, CRYZL1, CS, CSF1R, CSMD2, CSNK2A1, CSRNP3,
CTCFL, CTDSPL, CTNND1, CTSC, CTXN2, CUL1, CUX1, CUX2, CX3CL1, CX3CR1, CXCL9, CXCR1, CXCR5, CYB5D1, CYB5D2, CYCSP5, CYP11B1, CYP20A1, CYP21A2, CYP24A1, CYP2S1, CYP2U1, DAB2, DAGLB, DAND5,
DBF4B, DBT, DCAF1, DCAF10, DCAF13, DCC, DCLK1, DCP2, DCTN2, DCTN6, DCTPP1, DCUN1D5, DDA1, DDX54, DDX6, DEFB132, DELE1, DENND1B, DENND4C, DEPP1, DERL3, DGCR8, DGKB, DHDDS, DHX33,
DHX8, DICER1, DIP2C, DIPK1B, DIPK2A, DIS3L2, DKK1, DLD, DLG2, DLGAP1, DLGAP2, DMBT1, DNAH17, DNAJC21, DNAJC5G, DNAL1, DNALI1, DNM3, DNMBP, DOK6, DPP6, DPY19L3, DPYS, DRC2, DRP2,
DSCAML1, DSG2, DTHD1, DTL, DTX1, DTX4, DUOX2, DUSP3, DUT, DVL3, DYNAP, DYRK2, E2F3, ECM2, EDARADD, EFNA2, EFNA5, EFNB1, EFR3B, EFTUD2, EGLN1, EHF, EI24, EIF1AX, EIF2AK1,
EIF3L, EIF4E3, EIF4EBP2, ELAPOR2, ELAVL1, ELF4, ELFN2, ELL2, ELMO1, ELOVL2, ELOVL4, ELOVL6, ENAH, ENDOD1, ENKUR, ENOSF1, ENPP1, ENPP3, ENPP4, ENTPD1, ENTPD7, ENTREP2, EP400, EPAS1, EPB41,
EPB41L1, EPB41L4A, EPB41L5, EPG5, EPHA10, EPHA3, EPHA5, EPHB2, EPM2AIP1, EPRS1, ERAP1, ERBB4, EREG, ERG, ERI1, ERLIN2, ERO1A, ERP27, ESR2, ESYT3, ETV5, EXD2, EXOC5, EXPH5, EXT1,
FAABTP, FADS1, FADS2, FAHD1, FAM124A, FAM169A, FAM177B, FAM199X, FAM20A, FAM3A, FAM3B, FAN1, FASLG, FAT1, FAT3, FATE1, FAXC, FBXL7, FBXO27, FBXO28, FBXO30, FBXO32, FBXO45, FBXO7, FBXW10B,
FBXW2, FBXW7, FBXW8, FCAMR, FCHSD1, FCRL4, FCRL6, FEM1C, FGD5, FGF5, FHIP2B, FHL1, FIGNL2, FKBP1A, FKBP5, FKTN, FLT1, FLVCR2, FMN1, FMNL3, FN1, FNDC3B, FOXK2, FOXL2NB, FOXP4,
FRAS1, FRMD3, FRMPD4, FTSJ1, FUCA1, FUT1, FUT9, FXN, FYCO1, FYRD1, FZD1, FZD3, FZD4, GAB2, GABPA, GABRB2, GALNT13, GALNT6, GALNT9, GALR1, GARIN6, GAS7, GASK1A, GATC, GBP1,
GBP2, GBP4, GCA, GCH1, GDA, GDAP1L1, GEN1, GFI1, GFM1, GGACT, GGCX, GHSR, GINS1, GINS2, GINS4, GJB5, GJC1, GK, GLDN, GLG1, GLIPR1L2, GLIS3, GLO1, GLRA3, GLRX,
GNA13, GNAO1, GNAT1, GNB5, GNG2, GNGT2, GNL3L, GNS, GOLGA3, GOLPH3, GOSR1, GOT2, GPAM, GPAT3, GPC6, GPD2, GPR107, GPR171, GPR176, GPR26, GPR3, GPR68, GPRC5A, GPSM3, GPX8,
GRB10, GRIA1, GRIA3, GRIA4, GRID1, GRIK3, GRIN3A, GRK3, GUCY1A1, GULP1, GYPA, GYS1, H2AC13, H2AX, H2AZ2, H2BC18, H2BC5, HCAR1, HCCS, HCN1, HDHD2, HECTD4, HECW1, HEPHL1, HES2,
HHAT, HHLA2, HIF3A, HIP1, HIP1R, HIPK2, HLTF, HMGB1, HNRNPA0, HNRNPDL, HOOK1, HORMAD2, HOXB4, HOXB9, HOXD11, HPS3, HPSE, HS2ST1, HS3ST1, HS6ST1, HS6ST3, HSPB7, HUWE1, HYCC2, HYDIN,
IBA57, IBSP, ICAM5, ICE2, ICMT, IDH1, IDH3A, IER3, IFIT3, IFNAR1, IFT52, IGF1, IGF2, IGFBP3, IGFBP5, IGSF9B, IHH, IKZF1, IKZF2, IL10RA, IL10RB, IL15RA, IL17RD, IL18BP, IL2RA,
IL2RB, IL6R, IL6ST, ILF3, ILRUN, INO80D, INSR, INTS11, INTS14, INTS9, IPMK, IPO7, IQCE, IQSEC1, IRAK3, IRAK4, IRX2, ISX, ITGA1, ITGA11, ITGA6, ITGAV, ITGB8, ITPKB, ITPKC,
ITPRID2, JADE1, JADE3, JAK2, JAKMIP3, JAZF1, JMJD6, KANK4, KAZN, KBTBD11, KBTBD12, KBTBD4, KCNC1, KCNH1, KCNH4, KCNH6, KCNH7, KCNH8, KCNJ11, KCNJ14, KCNJ2, KCNJ5-AS1, KCNK10, KCNK5, KCNMA1,
KCNN3, KCNQ3, KCNQ4, KCNS1, KCNT1, KCTD12, KCTD7, KDM4E, KDM5B, KERA, KIAA0232, KIAA0319L, KIAA0408, KIAA0513, KIAA1143, KIAA1328, KIF1A, KIF1B, KLB, KLF12, KLF13, KLF16, KLF3, KLF6, KLHDC10,
KLHDC7A, KLHL1, KLHL15, KLHL20, KLHL24, KLHL26, KLHL7, KLK10, KLRD1, KMT2D, KNDC1, KPLCE, KPNA1, KPNA3, KPNA4, KPNA6, KRABD4, KRABD5, KRT10-AS1, KRT35, KRT72, KRT77, KRT80, KRT81, KRTAP4-6,
KRTAP9-3, KSR1, KSR2, KTN1, L2HGDH, LACC1, LAMA1, LAMA4, LAMP2, LAMTOR2, LANCL1, LAS1L, LCE1B, LCT, LDB3, LDHA, LDLRAP1, LEMD1, LEPROT, LETM1, LETMD1, LGALS8, LGI4, LHX1, LIFR,
LIMK2, LIN28B, LIN7A, LINC00598, LINC01465, LINC02693, LINC02872, LINC02897, LINC02909, LINC02915, LINC03122, LINGO1, LIPH, LMLN, LMNTD1, LMO3, LMOD1, LMOD3, LMX1A, LMX1B, LNP1, LONRF2, LOXL2, LOXL4, LPAR1,
LPGAT1, LPL, LPP, LRATD2, LRBA, LRIT1, LRP11, LRP1B, LRP8, LRPAP1, LRPPRC, LRRC20, LRRC32, LRRC59, LRRK2, LSAMP, LSM10, LUC7L, LURAP1L, LY6S-AS1, LY75-CD302, LY9, LYAR, LYPD5, LYRM4,
LZTR1, M6PR, MAB21L3, MADD, MAGI3, MAK16, MALL, MAML1, MAOA, MAP1B, MAP2, MAP3K1, MAP3K2, MAP3K21, MAP7D3, MAPK12, MAPKAPK2, MARCHF4, MARCHF5, MASP1, MBD2, MBLAC2, MBNL1, MBTD1, MCC,
MCM9, MCOLN3, MCTS1, MDGA2, MED13L, MED22, MED23, MED29, MEGF11, MEMO1, MEOX1, MESD, METAP1, METAP2, METTL14, METTL16, METTL8, METTL9, MEX3A, MFSD12, MFSD6, MGAM, MGST1, MIB1, MICAL3,
MICB, MICOS10, MID1, MIDN, MINAR1, MINDY1, MIPOL1, MIS12, MITF, MKLN1, MKRN1, MLLT10, MLXIP, MMAA, MME, MMP25, MOB3B, MOCS1, MON2, MORC4, MPIG6B, MPPED2, MPST, MPZL1, MPZL2,
MR1, MRAS, MRI1, MRPL15, MRPS18B, MRPS35, MRTFB, MS4A7, MSL3, MTAP, MTCH2, MTCL3, MTDH, MTFP1, MTMR14, MTMR6, MTRF1, MTURN, MTUS2, MUC21, MVB12B, MYADML2, MYLK3, MYO15A, MYO1E,
MYOCD, MYOZ1, MYPN, MYT1, N4BP2L1, NAA15, NAA35, NAA38, NAALADL1, NAIF1, NAIP, NANOS1, NARS2, NAT2, NAV1, NBEAL1, NCAM1, NCAM2, NCK2, NCOA3, NCOA5, NCS1, NDUFAF5, NDUFB5, NDUFS1,
NEBL, NECAB1, NEIL2, NELL2, NETO1, NF1, NFAT5, NFYA, NHLH1, NHSL3, NICN1, NINJ1, NIT2, NKAIN1, NKD1, NKX3-1, NLGN3, NMBR, NME9, NMT2, NMUR2, NOP58, NOS1AP, NOTCH2NLA, NPAP1,
NPL, NPY2R, NQO1, NR2C2, NR2F2, NR4A3, NRBP2, NREP, NRIP2, NRK, NRXN3, NSD2, NSL1, NSUN4, NTRK2, NUCLEOLIN, NUDT19, NUDT2, NUDT4, NUFIP1, NUFIP2, NUP58, NUSAP1, NUTM2D, NWD1,
NXF3, NYAP2, OAS2, OAS3, OAZ2, ODAPH, ODF2L, OGN, OIT3, OLR1, ONECUT2, OPA3, OPCML, OPHN1, OPRK1, OPTN, OR13A1, OR4C12, OR51E1, ORAI2, ORC4, OSBP2, OSBPL10, OSBPL3, OSGIN2,
OSTM1, OTOR, OTUD3, OTUD4, OTUD6B, OTULIN, OXTR, P2RX4, P2RX7, P2RY14, PABIR1, PABIR3, PABPC4, PABPC4L, PACRGL, PACS1, PAFAH1B1, PAG1, PAIP2B, PALM2AKAP2, PALMD, PALS1, PAPOLA, PAPOLG, PAPPA,
PAPPA2, PAQR3, PAQR5, PARG, PARP1, PARP16, PARP9, PARS2, PARVA, PASD1, PAX3, PAX7, PAX8, PCDH10, PCDHA1, PCDHA10, PCDHA11, PCDHA12, PCDHA13, PCDHA2, PCDHA3, PCDHA4, PCDHA5, PCDHA6, PCDHA7,
PCDHA8, PCDHA9, PCDHAC1, PCDHAC2, PCDHB16, PCGF3, PCGF5, PCNT, PCSK1, PCYT1B, PDE7A, PDGFRA, PDHA2, PDLIM3, PDS5A, PDXDC1, PDZD2, PDZRN3, PEG10, PEG3, PEX19, PGAM5, PGK1, PGM3, PGR,
PGRMC2, PHACTR4, PHF20L1, PHF24, PHF8, PHIP, PHKA1, PHLPP1, PI15, PI4KB, PICALM, PID1, PIGX, PIK3CG, PIM1, PIN4, PIP4K2A, PITPNA, PITX3, PKHD1, PKP2, PLA2G12A, PLA2G2A, PLA2G2F, PLA2G5,
PLCD4, PLCXD3, PLEKHA5, PLEKHM3, PLGLB1, PLGLB2, PLXDC1, PLXND1, PMAIP1, PMEPA1, PML, PMP2, PMP22, PNMA3, PNPLA4, POF1B, POGK, POGLUT1, POLD3, POLD4, POLR2G, POLR2J, POLR3G, POLR3H, POP1,
POPDC1, POPDC2, POTEM, POU2F1, POU2F3, POU3F1, POU6F1, PPAT, PPCDC, PPIF, PPM1A, PPM1B, PPM1H, PPP1R12B, PPP1R3C, PPP3CB, PPP3CC, PPP3R2, PRDM4, PRDX2, PRKAA2, PRKACA, PRKAG1, PRKCA, PRKCE,
PRKX, PRLR, PRMT2, PRMT8, PRP4K, PRR12, PRR27, PRRG1, PRRG4, PRUNE2, PSD3, PSG1, PSG7, PSG8, PSMB2, PSMB7, PSMC2, PTGER3, PTGER4, PTGFR, PTPMT1, PTPN14, PTPN22, PTPRG, PTPRJ,
PTPRT, PUM2, PURB, PXDN, PXYLP1, PYGO2, QKI, QTMAN, RAB33B, RAB39B, RAB3B, RAB3GAP1, RAB3GAP2, RAB5B, RAB9A, RAB9B, RABGAP1L, RABL3, RAC2, RALGAPB, RALGPS1, RANBP10, RAP1GAP2, RAPH1, RASGRP4,
RASSF8, RBBP4, RBFOX1, RBM11, RBM17, RBM18, RBM33, RBM4, RBM41, RBMS2, RBMXL1, RCHY1, RCOR1, REG1A, REG1B, REG3A, REG4, REL, RELT, REPS2, REV1, RFLNB, RFPL1, RFPL3, RGPD1,
RGS11, RGS13, RGS5, RHBDD1, RHO, RHOBTB1, RHOBTB2, RIC3, RIC8B, RILPL1, RIMBP2, RIMOC1, RIMS3, RIOX2, RIPK1, RLIM, RNASEH1, RNF125, RNF144A, RNF169, RNF180, RNF26, RNF38, RNF4, RNF41,
RNF7, RNFT2, RNGTT, RNMT, ROBO4, ROCK2, RORB, RP1L1, RPA4, RPAIN, RPL10, RPL22L1, RPL27A, RPL36A, RPRD1A, RPS6KB1, RPTOR, RPUSD4, RTL10, RTL6, RTL9, RUFY3, RUNX1, S100A1, SAMD12,
SAMD8, SAMD9, SAMHD1, SAR1A, SART3, SASH1, SATL1, SBNO1, SC5D, SCAI, SCARB2, SCD, SCEL, SCG3, SCN3B, SCN9A, SCRT2, SDK1, SDR39U1, SEC16A, SEC22A, SEC22C, SEC24B, SEC31B, SEC61A1,
SECISBP2L, SEMA5A, SENP6, SEPTIN3, SEPTIN8, SERINC3, SERPINA7, SESTD1, SETD1B, SEZ6, SF3A3, SFMBT1, SFMBT2, SFRP4, SFTPA1, SFTPA2, SFXN1, SGCB, SGCD, SGMS2, SGPL1, SGTB, SH2D3C, SH2D4B, SH3BGRL,
SH3BP4, SH3PXD2A, SH3TC2, SHISA3, SHISA6, SHISA9, SHISAL1, SHOX, SIDT1, SIGLEC1, SIGLEC6, SIKE1, SIPA1L2, SIRPB1, SIRPB2, SKP1, SLAMF1, SLC10A7, SLC12A7, SLC13A5, SLC14A1, SLC15A4, SLC16A14, SLC16A2, SLC16A6,
SLC17A5, SLC17A6, SLC18A2, SLC19A3, SLC1A2, SLC1A5, SLC22A2, SLC22A23, SLC22A7, SLC23A1, SLC24A2, SLC25A23, SLC25A26, SLC25A53, SLC26A6, SLC26A7, SLC26A9, SLC28A2, SLC28A3, SLC30A5, SLC30A6, SLC30A8, SLC30A9, SLC35D1, SLC35E2A,
SLC35E2B, SLC35F1, SLC36A1, SLC36A2, SLC36A3, SLC39A11, SLC45A2, SLC4A1, SLC4A4, SLC5A12, SLC5A3, SLC5A7, SLC5A9, SLC60A1, SLC66A1, SLC6A12, SLC6A15, SLC6A19, SLC6A20, SLC6A4, SLC6A6, SLC6A7, SLC6A8, SLC71A2, SLC7A11,
SLCO1A2, SLFN11, SLIT1, SLITRK1, SLITRK3, SMAD2, SMAD5, SMAD7, SMAD9, SMARCC2, SMCR8, SMG1, SMU1, SMURF1, SMYD1, SND1, SNRPC, SNTB1, SNX1, SNX22, SNX29, SNX30, SNX31, SNX6, SOCS2,
SORD, SOS1, SOX11, SOX4, SOX6, SOX7, SP1, SP100, SP140L, SP8, SPAG8, SPATA2, SPATA31D3, SPATA31D4, SPATS2L, SPIN3, SPMIP5, SPOCK1, SPPL3, SPSB1, SPTLC2, SRR, SRRM3, SS18, SS18L2,
SSH1, SSH2, SSH3, SSR1, SSTR1, ST3GAL1, ST6GALNAC4, ST6GALNAC5, ST8SIA1, ST8SIA2, ST8SIA4, STAG2, STAM2, STARD13, STARD4, STAT3, STC2, STK11IP, STK17A, STK17B, STK26, STK33, STK35, STK36, STK38,
STRADA, STRN, STX11, STX17, STX7, STXBP4, STXBP5L, STYX, SUB1, SUMF1, SUMO3, SUSD3, SVEP1, SVOP, SWT1, SYN2, SYNC, SYNDIG1L, SYNE2, SYNJ2, SYNJ2BP, SYNPO2, SYT1, SYT11, SYT13,
SYT15, SYVN1, TACR1, TAF4, TAF8, TAF9B, TAFA2, TAL1, TANC2, TAS2R50, TAT, TATDN2, TBC1D16, TBC1D23, TBC1D24, TBC1D30, TBC1D4, TBC1D9, TBX15, TCEA1, TCF12, TCF21, TCF7L2, TCHH, TCIM,
TDRD3, TEAD1, TEDDM1, TENT5C, TEX261, TEX56P, TFDP2, TFEC, TFPI, TGM4, TGOLN2, THBD, THG1L, THPO, THRA, THRAP3, THSD4, TIGAR, TIMM23, TIMM8A, TIMP2, TK2, TLCD5, TLE3, TLE4,
TLR4, TM4SF20, TM4SF4, TM9SF3, TMCC3, TMED2, TMEM11, TMEM120B, TMEM127, TMEM132D, TMEM132E-DT, TMEM154, TMEM169, TMEM174, TMEM181, TMEM184A, TMEM215, TMEM216, TMEM229A, TMEM229B, TMEM245, TMEM252, TMEM33, TMEM53, TMOD1,
TMOD2, TMPO, TMPRSS11E, TMPRSS13, TMTC3, TMTC4, TMUB2, TNFAIP1, TNIP3, TNNI1, TNRC6B, TNS4, TOMM34, TOR1B, TP53I11, TP53INP2, TPD52, TPD52L3, TPM3, TPPP, TPRG1, TRAF1, TRAF3, TRAF3IP3, TRAM1L1,
TRAM2, TRDN, TRERF1, TRHDE, TRIB2, TRIB3, TRIM13, TRIM22, TRIM26, TRIM36, TRIM4, TRIM5, TRIM55, TRIM58, TRIM9, TRMT5, TSHZ2, TSLIG3A, TSLP, TSPAN14, TSPAN2, TSPAN3, TSPAN32, TSPAN5, TSPAN7,
TSPYL1, TTC9, TTYH1, TUBB6, TUBD1, TULP4, TWSG1, TXK, TXLNGY, TXNRD1, TYR, TYW3, UAP1, UAP1L1, UBE2D1, UBE2G2, UBE2O, UBE2R2, UBE3A, UBL7, UBTD2, UBXN2B, UBXN7, UCK2, ULK2,
ULK3, UMPS, UNC5C, UQCC6, URB1, USO1, USP13, USP48, USP51, USP53, UTP15, UTP25, UTRN, VAMP7, VANGL1, VAPB, VASH2, VCPIP1, VIT, VMA21, VNN1, VPS25, VPS28, VPS39, VPS45,
VSIR, VSX2, VTCN1, VTI1A, WASF3, WBP2NL, WDFY1, WDR17, WDR20, WDR55, WDR91, WFIKKN2, WIPF2, WIPF3, WNT10B, WNT2B, WSB2, WSCD1, WWC1, WWC2, WWP2, XAF1, XDH, XG, XPNPEP3,
XPO1, YAF2, YBEY, YBX2, YLPM1, YOD1, YTHDC2, ZBED2, ZBTB18, ZBTB21, ZBTB34, ZBTB41, ZBTB42, ZBTB44, ZBTB8B, ZC3H12B, ZCCHC8, ZDHHC20, ZDHHC21, ZDHHC23, ZDHHC3, ZFAND3, ZFP1, ZFP14, ZFP30,
ZFP36L2, ZFYVE21, ZFYVE26, ZHX1, ZIC3, ZIK1, ZMAT3, ZMAT4, ZNF100, ZNF107, ZNF117, ZNF138, ZNF148, ZNF155, ZNF195, ZNF197, ZNF208, ZNF221, ZNF230, ZNF250, ZNF254, ZNF257, ZNF273, ZNF275, ZNF287,
ZNF3, ZNF318, ZNF322, ZNF324, ZNF324B, ZNF331, ZNF33A, ZNF33B, ZNF35, ZNF367, ZNF385A, ZNF415, ZNF430, ZNF431, ZNF436, ZNF443, ZNF471, ZNF473, ZNF480, ZNF490, ZNF491, ZNF493, ZNF497, ZNF506, ZNF541,
ZNF547, ZNF548, ZNF555, ZNF557, ZNF563, ZNF575, ZNF577, ZNF585A, ZNF589, ZNF605, ZNF607, ZNF614, ZNF618, ZNF624, ZNF626, ZNF652, ZNF670, ZNF676, ZNF680, ZNF687, ZNF697, ZNF701, ZNF704, ZNF706, ZNF708,
ZNF710, ZNF714, ZNF718, ZNF721, ZNF776, ZNF780B, ZNF781, ZNF799, ZNF81, ZNF814, ZNF829, ZNF831, ZNF93, ZNFX1, ZNHIT6, ZSCAN30, ZSWIM4, ZWINT, ZXDC, ZZZ3
